isopentenyl diphosphate biosynthetic process
Candida albicans SC5314, Gene Ontology annotations

The chemical reactions and pathways resulting in the formation of isopentenyl diphosphate, an isomer of dimethylallyl diphosphate and the key precursor of all isoprenoids.

Identifier: GO:0009240
Synonyms: IPP biosynthesis; IPP biosynthetic process; isopentenyl diphosphate anabolism; isopentenyl diphosphate biosynthesis; isopentenyl diphosphate formation; isopentenyl diphosphate synthesis
Parent terms: is a phospholipid biosynthetic process; is a isopentenyl diphosphate metabolic process; part of isoprenoid biosynthetic process
Child terms with annotated genes: isopentenyl diphosphate biosynthetic process, mevalonate pathway (4)
Aspect: biological process
Evidence codes: IBA biological aspect of ancestor

Genes annotated directly (1):
- IDI1 (isopentenyl-diphosphate delta-isomerase): involved in, IBA

Further genes annotated to more specific terms (4):
- ERG12 (mevalonate kinase)
- ERG8 (phosphomevalonate kinase)
- HMG1 (hydroxymethylglutaryl-CoA reductase (NADPH))
- MVD (diphosphomevalonate decarboxylase)
